SOS2 (Homo sapiens): relations recorded in curated interaction databases

SOS2 interacts with ABI1 (HPRD) [PMID 11003655]; ABL1 (IntAct/HPRD) [PMID 9067577, 14679214, 17474147]; ALDH18A1 (IntAct/BioGRID) [PMID 32203420]; BIN1 (BioGRID) [PMID 9182529]; CD2AP (IntAct/HPRD) [PMID 14679214]; CKB (IntAct/BioGRID) [PMID 32203420]; CLU (IntAct) [PMID 31413325]; CREBBP (BioGRID) [PMID 32238831]; CRK (IntAct/BioGRID) [PMID 17474147, 19380743, 33961781]; CRKL (BioGRID/HPRD) [PMID 8943292, 9067577, 33961781]; CWC15 (BioGRID) [PMID 32203420]; DSCAM (IntAct) [PMID 35914814]; DUT (IntAct/BioGRID) [PMID 32203420]; EGFR (IntAct/BioGRID/HPRD) [PMID 10675333, 18271526, 19531499, 23956138, 24658140, 24797263 and 3 more]; EIF6 (BioGRID) [PMID 32203420]; ESR1 (BioGRID) [PMID 15173068]; EVI5L (IntAct/BioGRID) [PMID 32203420]; EZH2 (BioGRID) [PMID 36517590]; FUBP3 (IntAct/BioGRID) [PMID 32203420]; FYN (IntAct) [PMID 17474147]; GLO1 (IntAct/BioGRID) [PMID 32203420]; GRAP2 (BIND/BioGRID/HPRD) [PMID 10820259]; GRB2 (IntAct/BioGRID/HPRD) [PMID 7629138, 9199344, 10940929, 14679214, 14764585, 17474147 and 9 more]; GRB7 (IntAct) [PMID 29290818]; HNRNPL (BioGRID) [PMID 28611215].
SOS2 interacts with HRAS (BIND/HPRD) [PMID 12628188]; HSPE1 (IntAct/BioGRID) [PMID 32203420]; ITSN1 (IntAct) [PMID 35914814]; ITSN2 (BioGRID) [PMID 22558309]; KPNA2 (BioGRID) [PMID 32203420]; KRAS (IntAct) [PMID 29290818]; LOX (IntAct) [PMID 25118846]; LRRK1 (BioGRID) [PMID 20697350]; MCCC1 (IntAct/BioGRID) [PMID 32203420]; MCM7 (BioGRID) [PMID 32203420]; NCK1 (IntAct/BioGRID) [PMID 17474147, 33961781]; NOP16 (IntAct/BioGRID) [PMID 32203420]; NTRK1 (BioGRID) [PMID 25921289]; PABPN1 (BioGRID) [PMID 32203420]; PACSIN3 (IntAct/HPRD) [PMID 14679214]; PDIA3 (IntAct/BioGRID) [PMID 32203420]; PIK3R1 (IntAct) [PMID 17474147]; PLCG1 (IntAct/BioGRID/HPRD) [PMID 10940929, 17474147]; PPP1R9B (BioGRID) [PMID 32203420]; RAPGEF1 (HPRD) [PMID 9067577]; RBM15 (BioGRID) [PMID 32203420]; RXRB (IntAct) [PMID 20195357]; SAP18 (IntAct/BioGRID) [PMID 32203420]; SERPINH1 (BioGRID) [PMID 32203420]; SF3B6 (BioGRID) [PMID 32203420].
SOS2 interacts with SH3D19 (HPRD) [PMID 14551139]; SHC1 (BioGRID/HPRD) [PMID 9199344, 10675333, 19380743]; SNX18 (IntAct/HPRD) [PMID 14679214]; SNX9 (IntAct/HPRD) [PMID 14679214]; SRC (IntAct) [PMID 17474147]; TAGLN2 (IntAct/BioGRID) [PMID 32203420]; TP53 (BioGRID) [PMID 32203420]; TPI1 (BioGRID) [PMID 32203420]; TPX2 (BioGRID) [PMID 32203420]; UBA1 (IntAct/BioGRID) [PMID 32203420]; UBASH3A (IntAct) [PMID 35914814]; ZC3H14 (BioGRID) [PMID 32203420]; ZNF326 (BioGRID) [PMID 32203420].